telangiectasia
Homo sapiens, Harmonizome dataset Phosphosite Textmining Biological Term Annotations

Set type: biological term
Association: protein-biological term associations by occurrence of biological term in abstracts of publications describing phosphosite on protein
Measurement: association by text-mining

Genes (102):
- ABL1 (ABL proto-oncogene 1, non-receptor tyrosine kinase)
- ACACA (acetyl-CoA carboxylase alpha)
- AKT1 (AKT serine/threonine kinase 1)
- ATM (ATM serine/threonine kinase)
- ATR (ATR checkpoint kinase)
- ATRIP (ATR interacting protein)
- AVEN (apoptosis and caspase activation inhibitor)
- BARD1 (BRCA1 associated RING domain 1)
- BLM (BLM RecQ like helicase)
- BRCA1 (BRCA1 DNA repair associated)
- C1QBP (complement C1q binding protein)
- CCNB1 (cyclin B1)
- CDC25A (cell division cycle 25A)
- CDC25C (cell division cycle 25C)
- CDK1 (cyclin dependent kinase 1)
- CDK2 (cyclin dependent kinase 2)
- CEP164 (centrosomal protein 164)
- CHEK1 (checkpoint kinase 1)
- CHEK2 (checkpoint kinase 2)
- CHUK (component of inhibitor of nuclear factor kappa B kinase complex)
- CLSPN (claspin)
- COP1 (COP1 E3 ubiquitin ligase)
- CREB1 (cAMP responsive element binding protein 1)
- DBF4 (DBF4-CDC7 kinase regulatory subunit)
- DCLRE1C (DNA cross-link repair 1C)
- EIF4EBP1 (eukaryotic translation initiation factor 4E binding protein 1)
- ENG (endoglin)
- EP300 (EP300 lysine acetyltransferase)
- FANCD2 (FA complementation group D2)
- FOS (Fos proto-oncogene, AP-1 transcription factor subunit)
- FUS (FUS DNA/RNA binding protein)
- GTF2I (general transcription factor IIi)
- H2AX (H2A.X variant histone)
- H3C1 (H3 clustered histone 1)
- HIF1A (hypoxia inducible factor 1 subunit alpha)
- HSPB1 (heat shock protein family B (small) member 1)
- IKBKG (inhibitor of nuclear factor kappa B kinase regulatory subunit gamma)
- JUN (Jun proto-oncogene, AP-1 transcription factor subunit)
- LAMTOR5 (late endosomal/lysosomal adaptor, MAPK and MTOR activator 5)
- LIG3 (DNA ligase 3)
- MAP3K7 (mitogen-activated protein kinase kinase kinase 7)
- MAPK1 (mitogen-activated protein kinase 1)
- MAPK14 (mitogen-activated protein kinase 14)
- MAPK3 (mitogen-activated protein kinase 3)
- MAPK8 (mitogen-activated protein kinase 8)
- MCM2 (minichromosome maintenance complex component 2)
- MDC1 (mediator of DNA damage checkpoint 1)
- MDM2 (MDM2 proto-oncogene)
- MDM4 (MDM4 regulator of p53)
- MRE11 (MRE11 double strand break repair nuclease)
- NABP2 (nucleic acid binding protein 2)
- NBN (nibrin)
- NFAT5 (nuclear factor of activated T cells 5)
- NFKBIA (NFKB inhibitor alpha)
- NHEJ1 (non-homologous end joining factor 1)
- NKX3-1 (NK3 homeobox 1)
- NUAK1 (NUAK family kinase 1)
- PNKP (polynucleotide kinase 3'-phosphatase)
- POLH (DNA polymerase eta)
- POLR2A (RNA polymerase II subunit A)
- PPP1CA (protein phosphatase 1 catalytic subunit alpha)
- PPP1CC (protein phosphatase 1 catalytic subunit gamma)
- PPP1R2 (protein phosphatase 1 regulatory inhibitor subunit 2)
- PPP2R5C (protein phosphatase 2 regulatory subunit B'gamma)
- PRKAA1 (protein kinase AMP-activated catalytic subunit alpha 1)
- PRKDC (protein kinase, DNA-activated, catalytic subunit)
- PRPF19 (pre-mRNA processing factor 19)
- PTEN (phosphatase and tensin homolog)
- RAD17 (RAD17 checkpoint clamp loader component)
- RAD50 (RAD50 double strand break repair protein)
- RAD51 (RAD51 recombinase)
- RAD9A (RAD9 checkpoint clamp component A)
- RASSF1 (Ras association domain family member 1)
- RB1 (RB transcriptional corepressor 1)
- RBBP8 (RB binding protein 8, endonuclease)
- RPA2 (replication protein A2)
- RPS6KA1 (ribosomal protein S6 kinase A1)
- RPS6KB1 (ribosomal protein S6 kinase B1)
- RRM2B (ribonucleotide reductase regulatory TP53 inducible subunit M2B)
- SLC2A1 (solute carrier family 2 member 1)
- SMARCAL1 (SNF2 related chromatin remodeling annealing helicase 1)
- SMC1A (structural maintenance of chromosomes 1A)
- SP1 (Sp1 transcription factor)
- STAT1 (signal transducer and activator of transcription 1)
- STAT3 (signal transducer and activator of transcription 3)
- STK11 (serine/threonine kinase 11)
- SYN1 (synapsin I)
- TAOK1 (TAO kinase 1)
- TAOK3 (TAO kinase 3)
- TDP1 (tyrosyl-DNA phosphodiesterase 1)
- TERF1 (telomeric repeat binding factor 1)
- TOPBP1 (DNA topoisomerase II binding protein 1)
- TP53 (tumor protein p53)
- TP53BP1 (tumor protein p53 binding protein 1)
- TRIM28 (tripartite motif containing 28)
- TTC5 (tetratricopeptide repeat domain 5)
- UIMC1 (ubiquitin interaction motif containing 1)
- VAMP2 (vesicle associated membrane protein 2)
- WRN (WRN RecQ like helicase)
- XPA (XPA, DNA damage recognition and repair factor)
- XRCC5 (X-ray repair cross complementing 5)
- XRCC6 (X-ray repair cross complementing 6)
